# regulation of organelle assembly (GO:1902115)

Organism: Drosophila melanogaster
Source: FlyEnrichr library GO Biological Process 2018
Set type: genes annotated to a Gene Ontology biological process

Genes (11):
Atx2, cal1, DCP1, DCP2, Lrrk, Nprl2, Nprl3, pcm, SAK, sals, slmb
